# (S)-ISRADIPINE

Organism: Homo sapiens
Source: Probes & Drugs

Targets (7):
- CYP2C9 (cytochrome P450 family 2 subfamily C member 9): biochemical pActivity 6.1
- CYP2C19 (cytochrome P450 family 2 subfamily C member 19): biochemical pActivity 5.8
- CYP3A4 (cytochrome P450 family 3 subfamily A member 4): biochemical pActivity 5.3
- CACNA1S (calcium voltage-gated channel subunit alpha1 S): antagonist; biochemical pActivity 9.7
- CACNA1D (calcium voltage-gated channel subunit alpha1 D): blocker; biochemical pActivity 9.4
- CYP1A2 (cytochrome P450 family 1 subfamily A member 2): biochemical pActivity 4.9
- CACNA1C (calcium voltage-gated channel subunit alpha1 C): antagonist; biochemical pActivity 10.55
